Gene list: SHSY5Y
Species: Homo sapiens
Database: Harmonizome dataset CCLE Cell Line Gene CNV Profiles
Set type: cell line
Association: gene-cell line associations by copy number variation of gene across cell lines
Measurement: copy number variation by microarray

High copy number (4):
MTR EXOC4 ATE1 FGFR2

Low copy number (180):
C22orf46P, PHF5A, TOB2, TEF, CSDC2, PMM1, POLR3H, DESI1, XRCC6, ACO2, CHADL, ZC3H7B, APOBEC3C, SNU13, APOBEC3D, SNORD83B, SNORD139, SNORD83A, SNORD43, RANGAP1, L3MBTL2, ATF4, RPS19BP1, PTP4A3, MIR548Y,
LOC400927, CBX6, DMC1, KDELR3, DDX17, SNORD127, MIR33A, SEPTIN3, WBP2NL, CENPM, SMIM45, SHISA8, SREBF2, STAU2, SLC9A9, ADAMTS12, SEC23A, GEMIN2, PNN, SLC25A21-AS1, PAX9, CCDC148, CBY1, FAM227A, TOMM22,
JOSD1, APOBEC3F, APOBEC3G, CBX7, CCDC134, DNAJB7, ST13, MIR4766, XPNPEP3, SLC25A17, ENTHD1, SSTR1, CLEC14A, RPL10L, LOC100130899, APOBEC3H, MROH5, MAFF, CSNK1E, TMEM184B, SLC16A8, C22orf23, POLR2F, MICALL1, DNAL4,
NPTXR, BAIAP2L2, SUN2, FOXA1, PHETA2, NAGA, SMDT1, CD59, MIA2, LOC100288846, TRAPPC6B, MIR4503, TAB1, LOC100506472, MIEF1, MGAT3, RPL3, RBX1, TAS2R43, ADSL, SOX10, MIR4534, PICK1, FKBP3, CYP2D6,
CYP2D7, NDUFA6, TNFRSF13C, PRPF39, OGFRP1, TCF20, FAT2, FSCB, OTUB1, DORIP1, KLHL28, FANCM, GTPBP1, CACNA1I, MIR1281, MRTFA, GRAP2, RNU12, ATP5MGL, CYB5R3, A4GALT, POLDIP3, TOGARAM1, NDUFA6-DT, LEPR,
LEPROT, MIS18BP1, FBXO33, MEI1, PDGFB, SACK1F, MCHR1, PROSER2-AS1, ARFGAP3, LINC00648, KCNJ4, MIPOL1, CLDN14, PACSIN2, FLNB, TTLL1, SYNGR1, PABPC4L, MCAT, BIK, TSPO, MIR548I3, PRH1-PRR4, SERHL, RRP7A,
TACR1, IRAK2, TTLL12, RPTOR, TNRC6B, LINC00639, NBPF15, EFCAB6-AS1, EP300, ARHGEF3, LRFN5, MPPED1, PNPLA5, EDNRB, PLA2G6, NFAM1, SULT4A1, OR51B5, PPM1L, RRP7BP, CCND2, GMDS, SERHL2, OGFOD3, EFCAB6,
SCUBE1, SOX5, OBI1-AS1, IGLL3P, LOC284294
